Organism: Schizosaccharomyces pombe
Source: PomBase single-locus phenotype annotations

Genes whose perturbation gives this phenotype (9):
- ppr10 (protein Ppr10): ppr10::KanMX6 (disruption, Null, microscopy) PMID:27886462
- mti2 (translation initiation factor IF-2Mt): mti2delta (deletion, cell growth assay) PMID:31350787
- ppr6 (PPR-repeat protein ppr6): ppr6delta (deletion, microscopy) PMID:27886462
- frp1 (Fe(3+)-chelate reductase Frp1): frp1delta (deletion, cell growth assay) PMID:35079912
- php4 (CCAAT-binding factor complex repressor Php4): php4+ (wild_type, Overexpression, cell growth assay) PMID:38272226
- ppr3 (PPR repeat-containing protein Ppr3): ppr3delta (deletion, microscopy) PMID:27886462
- ppr4 (translation regulator Ppr4): ppr4delta (deletion, microscopy) PMID:27886462
- SPOM_SPAC12B10.01C (ubiquitin-protein ligase E3): hul6-1 (amino_acid_mutation, Not assayed or wild type, cell growth assay) PMID:38272226; hul6delta (deletion, cell growth assay) PMID:38272226
- frp2 (ferric-chelate reductase Frp2): frp2delta (deletion, cell growth assay) PMID:35079912

Further genes annotated to more specific terms (1):
- ppr2 (PPR repeat-containing protein Ppr2)

Phenotype: sensitive to iron
A phenotype observed in the vegetative growth phase of the life cycle in which cells show increased sensitivity to iron ions. Cells stop growing (and may die) at a concentration of iron ions that allows wild type cells to grow.
Identifier: FYPO:0005825
Synonyms: hypersensitive to iron; sensitive to iron during vegetative growth; sensitive to iron ions
Parent terms: is a increased sensitivity to chemical during vegetative growth
Child terms with annotated genes: sensitive to ferrous iron (1); sensitive to ferric iron (1)
